# GOBP_NUCLEOBASE_CONTAINING_SMALL_MOLECULE_INTERCONVERSION

Organism: Homo sapiens
Source: MSigDB 2026.2.Hs, GO biological process

nucleobase-containing small molecule interconversion

Members (9):
NME6, GLRX, AK1, CMPK1, AK6, NUDT13, GUK1, AK4, AK2

Exact source: GO:0015949
